# cellular response to acetylcholine

Organism: Sus scrofa
Source: Gene Ontology annotations
Aspect: biological process
Evidence codes: IEA electronic annotation

Any process that results in a change in state or activity of a cell (in terms of movement, secretion, enzyme production, gene expression, etc.) as a result of an acetylcholine stimulus.

Genes annotated directly (1):
- ATP2B4 (ATPase plasma membrane Ca2+ transporting 4): involved in, IEA

Further genes annotated to more specific terms (32):
A0A5G2R6Q7 CHRM1 CHRM2 CHRM3 CHRM4 CHRM5 CHRNA1 CHRNA10 CHRNA2 CHRNA3 CHRNA4 CHRNA5 CHRNA6 CHRNA7 CHRNA9 CHRNB1 CHRNB2 CHRNB3 CHRND CHRNG GNA11 GNAQ HRH3 ITPR1 LOC100512810
LY6H LYNX1 LYPD1 LYPD2 OPRM1 PSCA RGS10

Identifier: GO:1905145
Parent terms: is a cellular response to nitrogen compound; is a cellular response to oxygen-containing compound; is a response to acetylcholine
Child terms with annotated genes: acetylcholine receptor signaling pathway (32)
